# adenomas

Organism: Homo sapiens
Source: Harmonizome dataset GeneRIF Biological Term Annotations
Set type: biological term
Association: gene-biological term associations from literature-supported statements describing functions of genes
Measurement: association by literature curation

A neoplasm arising from the epithelium. It may be encapsulated or non-encapsulated but non-invasive. The neoplastic epithelial cells may or may not display cellular atypia or dysplasia. In the gastrointestinal tract, when dysplasia becomes severe it is sometimes called carcinoma in situ. Representative examples are pituitary gland adenoma, follicular adenoma of the thyroid gland, and adenomas (or adenomatous polyps) of the gastrointestinal tract.. A neoplasm arising from the epithelium. It may be encapsulated or non-encapsulated but non-invasive. The neoplastic epithelial cells may or may not display cellular atypia or dysplasia. In the gastrointestinal tract, when dysplasia becomes severe it is sometimes called carcinoma in situ. Representative examples are pituitary gland adenoma, follicular adenoma of the thyroid gland, and adenomas (or adenomatous polyps) of the gastrointestinal tract. (Experimental Factor Ontology, EFO_0000232)

Genes (309):
ABCB1 ACAN ACKR5 ADM AIP AKR1B1 AKT1 ALDH2 ALOX15 AMACR APC AR ATM ATP1A1 ATP2B3 BAG1 BAX BCL2 BRAF BSG CA9 CACNA1D CAMK1 CASP10 CASP3
CASP8 CASR CCKBR CCNB2 CCND1 CCND3 CD1A CD44 CD68 CDC73 CDH1 CDH11 CDH13 CDH3 CDK5R1 CDKN1A CDKN1B CDKN2A CDKN2B CDKN2C CDX2 CGB3 CHGA CLDN1 CLDN2
CLDN7 COL11A1 CRABP1 CREB1 CREB3L3 CRP CTBP1 CTNNB1 CTNNBIP1 CTSE CXADR CXCL12 CXCR4 CYP11A1 CYP11B1 CYP11B2 CYP17A1 CYP1A1 CYP21A2 CYP27B1 CYP2C9 DCC DEFA1 DEFA3 DEFA4
DIO1 DIO2 DLK1 DPP4 DRD2 E2F1 EDN1 EFEMP1 EGFR ELAVL1 EPHX1 EPS8 ERBB2 ESR1 ESR2 ESRP1 EZH2 FABP6 FAS FGFR4 FHL5 FOLR1 FOXL2 FSCN1 FSHR
FTO GADD45G GAL GATA6 GDF5 GH1 GHR GHRL GHSR GLB1 GNAS GREM1 GRP GSTP1 GUCY2C GUK1 HAMP HCRTR1 HCRTR2 HDAC2 HGF HGS HIF1A HLTF HMGA1
HMGA2 HNF1A HPSE HSD11B1 HSD11B2 HSD3B2 IGF2 IGF2R IGFBP3 IL17RA IL6 IL6ST INS ITGB1 JUN KCNE1 KCNH1 KCNH2 KCNH6 KCNH7 KCNJ5 KDR KIT KL KRAS
KRT20 LAPTM4B LEF1 LEP LEPR LGALS3 LGALS3BP LGALS8 LHCGR LPAR1 MAL MALL MC2R MCM2 MEG3 MEN1 MET MGMT MIB1 MIF MIR107 MIR122 MIR139 MIR181B1 MIR181B2
MIR21 MIR335 MIR371A MIR483 MIR493 MIR512-1 MIR517A MIR519A1 MIR675 MKI67 MLH1 MME MMP1 MMP2 MMP3 MMP9 MPO MSH2 MST1R MSX1 MTHFR MTOR MTR MUC1 MUC2
MUC5AC MUTYH NAT2 NCOR1 NES NEUROD1 NFE2L2 NKX2-1 NME1 NOTCH1 NOTCH3 NQO1 NR0B1 NR1H2 NR1H3 NR4A1 NR5A1 NTS NTSR1 NTSR2 OGG1 PAX2 PAX8 PCNA PDE11A
PECAM1 PELP1 PIAS1 PIK3CA PITX2 PKM PLAG1 PLAGL1 POLD1 POLE POLR1G POU1F1 PPARG PPP1R13L PRKACA PROM1 PTGER2 PTGS1 PTGS2 PTK2 PTTG1 RARA RASSF3 RB1 RERG
RET RUNX1 RUNX3 SCG3 SCGB1D2 SCGN SHH SKI SKIL SLC2A1 SLC5A5 SLC5A8 SMAD4 SNAI2 SNAP25 SOCS1 SORD SORT1 SSTR1 SSTR2 SSTR3 SSTR4 SSTR5 STAR STAT3
STS SULT1A1 SULT2A1 SYP TARBP2 TCF7L2 TERC TERT TFF1 THADA THBS1 THBS2 THRA TIMP1 TIMP2 TLR4 TNFRSF10A TNS3 TOP2A TP53 TP63 TRHR TSHR TWIST1 TYMS
USP8 VDR VEGFA VEGFC VSNL1 WIF1 WNT4 WT1 ZAR1
